poly(U)-specific exoribonuclease activity, producing 3' uridine cyclic phosphate ends
Mus musculus, Gene Ontology annotations

Catalysis of the reaction: a 3'-end uridylyl-uridine-RNA = a 3'-end 2',3'-cyclophospho-uridine-RNA + uridine.

Identifier: GO:1990838
Parent terms: is a 3'-5'-RNA exonuclease activity
Aspect: molecular function
Evidence codes: IBA biological aspect of ancestor; IEA electronic annotation; ISO sequence orthology; ISS sequence or structural similarity

Genes annotated directly (1):
- Usb1 (U6 snRNA biogenesis 1): enables, ISS; IBA; IEA; ISO
